# wing disc anterior compartment

Organism: Drosophila melanogaster
Source: Alliance of Genome Resources curated wild-type expression

The anterior compartment of the wing disc.

Genes expressed here (9):
- ci (cubitus interruptus): (wandering third instar larval stage, immunohistochemistry) PMID:15056609; (third instar larval stage, immunohistochemistry) PMID:9215627; 15 more
- cos (costa): (third instar larval stage, immunohistochemistry) PMID:23385085; (third instar larval stage, immunohistochemistry) PMID:22306085
- dpp (decapentaplegic): (third instar larval stage, in situ reporter) PMID:19850026; (third instar larval stage, in situ reporter) PMID:10094047
- eyg (eyegone): (larval stage, in situ reporter) PMID:12900462
- fu (fused): (third instar larval stage, immunohistochemistry) PMID:23385085
- ptc (patched): (third instar larval stage, immunohistochemistry) PMID:23385085; (third instar larval stage, immunohistochemistry) PMID:19850026
- smo (smoothened): (wandering third instar larval stage, immunohistochemistry) PMID:17483466
- Sulf1 (Sulfated): (early third instar larval stage, RNA in situ) PMID:21806980
- Ubx (Ultrabithorax): (third instar larval stage, in situ reporter) PMID:16815386

Identifier: FBbt:00008111
Parent terms: is a dorsal thoracic disc anterior compartment; part of wing disc
